positive regulation of intraciliary retrograde transport
Homo sapiens, Gene Ontology annotations

Any process that activates or increases the frequency, rate or extent of intraciliary retrograde transport.

Identifier: GO:1905801
Synonyms: positive regulation of intraflagellar retrograde transport; up regulation of intraciliary retrograde transport; up regulation of intraflagellar retrograde transport; up-regulation of intraciliary retrograde transport; up-regulation of intraflagellar retrograde transport; upregulation of intraciliary retrograde transport
Parent terms: is a positive regulation of intracellular transport; is a regulation of intraciliary retrograde transport
Regulates: positively regulates intraciliary retrograde transport
Aspect: biological process
Evidence codes: IDA direct assay

Genes annotated directly (1):
- GRK2 (G protein-coupled receptor kinase 2): involved in, IDA PMID:40384633
